decreased size of the mesoderm
Xenopus laevis, Xenbase phenotype annotations

An abnormal reduction in the size of the mesoderm.

Identifier: XPO:0128069
Synonyms: abnormally small mesoderm

Genes whose perturbation gives this phenotype (2):
- raf1.L (Raf-1 proto-oncogene, serine/threonine kinase L homeolog): mRNA injection PMID:37066513
- raf1.S (Raf-1 proto-oncogene, serine/threonine kinase S homeolog): mRNA injection PMID:37066513
